calcium-dependent protein kinase inhibitor activity
Macaca mulatta, Gene Ontology annotations

Binds to and stops, prevents or reduces the activity of a calcium-dependent protein kinase.

Identifier: GO:0008427
Parent terms: is a calcium-dependent protein kinase regulator activity; is a protein serine/threonine kinase inhibitor activity
Aspect: molecular function
Evidence codes: IBA biological aspect of ancestor; IEA electronic annotation

Genes annotated directly (3):
- CAMK2N1 (calcium/calmodulin dependent protein kinase II inhibitor 1): enables, IBA
- CAMK2N2 (calcium/calmodulin dependent protein kinase II inhibitor 2): enables, IBA; IEA
- CIB1 (calcium and integrin binding 1): enables, IEA
